epipodite
Homo sapiens, Harmonizome dataset TISSUES Text-mining Tissue Protein Expression Evidence Scores

The outer branch of the legs in certain Crustacea. (BRENDA Tissue and Enzyme Source Ontology, BTO_0003305)

Set type: tissue
Association: protein-tissue associations from automated text-mining of biomedical literature
Measurement: association by text-mining

Genes (12):
- PLLP (plasmolipin)
- CKLF (chemokine like factor)
- YWHAB (tyrosine 3-monooxygenase/tryptophan 5-monooxygenase activation protein beta)
- DNAH8 (dynein axonemal heavy chain 8)
- ARNT (aryl hydrocarbon receptor nuclear translocator)
- CLEC3A (C-type lectin domain family 3 member A)
- CLEC2B (C-type lectin domain family 2 member B)
- CLEC10A (C-type lectin domain containing 10A)
- MUC1 (mucin 1, cell surface associated)
- HIF1A (hypoxia inducible factor 1 subunit alpha)
- GUSB (glucuronidase beta)
- LYZ (lysozyme)
